Organism: Homo sapiens
Source: miEAA, GO Annotations indirect mature

microRNAs (14):
hsa-miR-96-5p, hsa-miR-3610, hsa-miR-877-3p, hsa-miR-501-5p, hsa-miR-324-5p, hsa-miR-185-5p, hsa-miR-106a-3p, hsa-miR-5091, hsa-miR-615-3p, hsa-miR-5739, hsa-miR-223-3p, hsa-miR-92a-3p, hsa-miR-3121-5p, hsa-miR-450b-5p

microRNA set: vitamin transmembrane transport (GO:0035461)
